PMC1064894__F3
Homo sapiens, Harmonizome dataset PFOCR Pathway Figure Associations 2024

Toll-like receptor (TLR) signaling pathways (Pathway Figure Optical Character Recognition, )

Study: PMC1064894
Link: https://pfocr.wikipathways.org/figures/PMC1064894__F3.html
Set type: pathway
Association: protein-pathway associations extracted from figures in published literature
Measurement: association by literature curation

Genes (11):
- MYD88 (MYD88 innate immune signal transduction adaptor)
- TLR1 (toll like receptor 1)
- TLR9 (toll like receptor 9)
- TIRAP (TIR domain containing adaptor protein)
- TLR5 (toll like receptor 5)
- TLR2 (toll like receptor 2)
- IRF3 (interferon regulatory factor 3)
- TLR3 (toll like receptor 3)
- TLR4 (toll like receptor 4)
- TRAF6 (TNF receptor associated factor 6)
- TLR7 (toll like receptor 7)
